# Macular Holes

Organism: Homo sapiens
Source: Harmonizome dataset DisGeNET Gene-Disease Associations
Set type: disease
Association: gene-disease associations curated from genetic association studies
Measurement: genetic association by data aggregation from genome-wide association and other genetic association studies

Genes (32):
- ALOX5AP (arachidonate 5-lipoxygenase activating protein)
- APOE (apolipoprotein E)
- CCL26 (C-C motif chemokine ligand 26)
- CCL7 (C-C motif chemokine ligand 7)
- CORO7 (coronin 7)
- CREB3L1 (cAMP responsive element binding protein 3 like 1)
- CXCL1 (C-X-C motif chemokine ligand 1)
- CXCL5 (C-X-C motif chemokine ligand 5)
- ERG (ETS transcription factor ERG)
- FAS (Fas cell surface death receptor)
- FGF2 (fibroblast growth factor 2)
- GALNS (galactosamine (N-acetyl)-6-sulfatase)
- GAST (gastrin)
- GFAP (glial fibrillary acidic protein)
- GH1 (growth hormone 1)
- HLA-A (major histocompatibility complex, class I, A)
- IL17A (interleukin 17A)
- IL6 (interleukin 6)
- LRP5 (LDL receptor related protein 5)
- NGF (nerve growth factor)
- PAGR1 (PAXIP1 associated glutamate rich protein 1)
- PIWIL4 (piwi like RNA-mediated gene silencing 4)
- PLXNA2 (plexin A2)
- POSTN (periostin)
- PVR (PVR cell adhesion molecule)
- RPE (ribulose-5-phosphate-3-epimerase)
- TCF21 (transcription factor 21)
- TGFB1 (transforming growth factor beta 1)
- TGFB2 (transforming growth factor beta 2)
- TNC (tenascin C)
- TNFSF10 (TNF superfamily member 10)
- VEGFA (vascular endothelial growth factor A)

Link: https://www.disgenet.org/browser/0/1/0/C0024441
